# melanosome assembly

Organism: Macaca mulatta
Source: Gene Ontology annotations
Aspect: biological process
Evidence codes: IBA biological aspect of ancestor; IEA electronic annotation

The aggregation, arrangement and bonding together of a set of components to form a melanosome, a tissue-specific, membrane-bounded cytoplasmic organelle within which melanin pigments are synthesized and stored.

Genes annotated directly (3):
- HPS1 (HPS1 biogenesis of lysosomal organelles complex 3 subunit 1): involved in, IBA; IEA
- HPS4 (HPS4 biogenesis of lysosomal organelles complex 3 subunit 2): involved in, IBA; IEA
- RAB38 (RAB38, member RAS oncogene family): involved in, IEA

Identifier: GO:1903232
Synonyms: melanosome formation
Parent terms: is a melanosome organization; is a organelle assembly
